Gene set: histone H3-K9 modification (GO:0061647)
Species: Drosophila melanogaster
Database: FlyEnrichr library GO Biological Process 2018
Set type: genes annotated to a Gene Ontology biological process

Genes (9):
- Ada3 (transcriptional Adaptor 3)
- BEAF-32 (Boundary element-associated factor of 32kD)
- E(z) (Enhancer of zeste)
- egg (eggless)
- G9a (G9a)
- Kdm5 (Lysine demethylase 5)
- Su(var)3-9 (Suppressor of variegation 3-9)
- vig2 (vig2)
- wda (will decrease acetylation)
